# PMC9883162-41375 2022 1751 MOESM2 ESM.xlsx-Genes-up IDH1 P0 05-Gene 132

Organism: Homo sapiens
Source: Enrichr library Rummagene signatures
Set type: gene sets mined from supplementary tables of open-access papers
Resource: https://rummagene.com/

Labelled up (76):
MTUS2, CCSER1, PDE1C, BEX1, TCIM, FLRT3, MCOLN3, DST, COXFA4L2, TRIM9, LEFTY2, EFS, PARVA, BOC, ASIC3, TSPOAP1, NPDC1, ITGB5, EDNRA, INHBC, LMO1, VGLL3, CDH6, SELENOP, C7,
MATN1, SERTAD4, TMEM74, NCBP2L, PSD2, CRYGN, ANTXR1, TENM2, STPG2, SERTM1, SCX, NACAD, ARG2, VTN, ABHD17C, PRELID3A, FLT1, CCDC74B, MANEAL, ABCC9, DPYSL3, PERP, ZDBF2, DCLK1, CORIN,
ZNF385B, NR2F2, BEX2, ICAM5, SLC35G2, ABLIM3, GHR, PRG4, HAP1, SPP1, ACVR1C, FMO2, KIF5C, TRIM50, ANKRD63, PGAP1, FGFRL1, LHX2, CCDC74A, NCBP2, PDGFRA, CCDC3, CYP19A1, S100A2, IGFBP3,
CCDC80

Study: PMC9883162
